stationary phase viability unaffected by tschimganine
Schizosaccharomyces pombe, PomBase single-locus phenotype annotations

A cell population phenotype in which the proportion of cells in the population remains viable after entering stationary phase does not change in the presence of tschimganine. Normally, wild-type cell populations survive longer in the presence of tschimganine than in its absence.

Identifier: FYPO:0006736
Synonyms: loss of stationary phase viability extension in presence of tschimganine; stationary phase viability unaffected by TMN
Parent terms: is a cell population phenotype; is a abnormal phenotype

Genes whose perturbation gives this phenotype (3):
- crm1 (karyopherin/importin beta family nuclear export signal receptor Crm1): crm1-467 (amino_acid_mutation, Not assayed or wild type, cell growth assay) PMID:29900664
- wis1 (mitogen-activated protein kinase kinase Wis1): wis1delta (deletion, cell growth assay) PMID:29900664
- sty1 (mitogen-activated protein kinase Sty1): sty1delta (deletion, cell growth assay) PMID:29900664
